Organism: Bos taurus
Source: Gene Ontology annotations
Aspect: molecular function
Evidence codes: IEA electronic annotation

Genes annotated directly (2):
- AARS1 (alanyl-tRNA synthetase 1): enables, IEA
- AARS2 (alanyl-tRNA synthetase 2, mitochondrial): enables, IEA

GO term: peptide lactyltransferase (ATP-dependent) activity
Catalysis of the reaction: lactate + ATP + L-lysyl-[protein] = N(6)-lactoyl-L-lysyl-[protein]+ AMP + diphosphate. Can also act on free lactate.
Identifier: GO:0141207
Synonyms: peptide lactyltransferase (ATP dependent) activity
Parent terms: is a ligase activity, forming phosphoric ester bonds; is a catalytic activity, acting on a protein
